# PMC6135898-mmc2.xlsx-DE Genes In SF And E8 2Lines-179 Genes Up-Regulated In WAB0069 SF

Organism: Homo sapiens
Source: Enrichr library Rummagene signatures
Set type: gene sets mined from supplementary tables of open-access papers
Resource: https://rummagene.com/

Labelled up (150):
ADCY1, ALAD, ANO5, AP4S1, APOL1, APOL2, ARHGAP4, ARHGAP44, ARHGAP9, ATP8A1, ATP8B1, BIVM, BOLA2, BOLA2B, C8orf44-SGK3, CAPN5, CBX4, CD44, CDKL3, CERS1, CLDN15, CLPB, COG6, COL5A3, DEF6,
DHX34, DLK1, DOCK4, DYDC2, EEF2KMT, EGR1, ERO1B, F3, FAM234B, FAM86B1, FAM86B2, FES, FGF11, FOS, FRAT2, FRS2, FRS3, FSTL3, GAL3ST4, GDAP2, GMPR, GNL3L, GNPDA2, GPATCH3, HLA-DRB1,
HLA-DRB3, HLA-DRB4, HLA-DRB5, HOMEZ, HS3ST2, IKBKG, INPP5J, INVS, IQCE, ITPR3, JRKL, KIF5A, KLRG2, LEMD1, LFNG, LY75, LY75-CD302, MAP3K1, MAP7D2, MARK1, MDP1, MED23, MEF2D, MICA, MICB,
MMP11, MOCOS, MRTFB, MSL2, MT1X, MT2A, MTCL2, MUC3A, MUC3B, MYOZ3, N4BP2L1, NADSYN1, NFIC, NFKB1, NMNAT2, PACS1, PCSK5, PCSK9, PCYT1A, PIGG, PMEPA1, PPM1H, PRDM5, PRNP, PROSER2,
PRR15, PRR19, PRTN3, PTPDC1, PYGM, RAB4B, RFLNA, RFX3, RNF103, RNF111, SDE2, SEC16B, SETD1B, SGK3, SLC10A3, SLC29A3, SLITRK5, SNX11, SPACA6, SPATA2, SS18L1, STAR, STOX1, SYNJ1, SYT7,
TAP1, TEDC1, THBS1, TLE2, TMEM255A, TMEM65, TMEM94, TTC13, UNC13B, USP6NL, UST, VWA1, WDR25, XRN1, XRRA1, ZBTB45, ZKSCAN3, ZKSCAN4, ZNF213, ZNF236, ZNF582, ZNF585A, ZNF585B, ZXDA, ZXDB

Study: PMC6135898
